# Proteins Involved in Diabetic Neuropathy

Organism: Homo sapiens
Source: Enrichr library Elsevier Pathway Collection
Set type: genes taking part in a curated pathway
Resource: http://www.transgene.ru/disease-pathways/

Genes (65):
PTGIS, VDR, APOE, PTGS2, MPZ, ERBB2, OLR1, LPIN1, PARP1, XDH, CASP3, SHH, NR3C2, CNR1, ACE, IL1B, PPARGC1A, AGER, FOLH1, NTRK2, IL6, TNF, TLN1, RELA, GRM3,
TNKS2, PRKCD, HSPA1A, TRPA1, MAPK14, EDN1, SCN9A, NOS1, DHCR24, NTN1, FAS, IGF1, HGF, SCN11A, SLC12A5, HRH3, EPO, COMT, SREBF1, UNC13A, PDE5A, TLR4, CAT, IL4, NOS2,
INS, PPARG, CAV1, PRKCB, PSMD9, NTF3, TRPM2, TRPV1, RETN, NGF, LEPR, VEGFA, NR1H2, SCN10A, IGF2
